microRNA set: EFTUD2
Species: Homo sapiens
Database: miEAA, NPInter precursor

microRNAs (3):
- hsa-mir-122
- hsa-mir-137
- hsa-mir-6807
